negative regulation of ossification
Homo sapiens, miEAA, miRPathDB GO Biological process mature

microRNAs (29):
hsa-miR-381-3p, hsa-miR-34a-3p, hsa-miR-378a-3p, hsa-miR-211-5p, hsa-miR-6836-5p, hsa-miR-138-5p, hsa-miR-206, hsa-miR-17-5p, hsa-miR-497-5p, hsa-miR-204-5p, hsa-miR-200a-3p, hsa-miR-145-5p, hsa-miR-452-5p, hsa-miR-34b-5p, hsa-miR-9-5p, hsa-miR-29a-3p, hsa-miR-127-3p, hsa-miR-6716-3p, hsa-miR-424-5p, hsa-miR-34c-5p, hsa-miR-223-3p, hsa-miR-214-3p, hsa-miR-29b-3p, hsa-miR-892b, hsa-miR-494-3p,
hsa-miR-449a, hsa-miR-140-5p, hsa-miR-625-3p, hsa-miR-6132
